GO0051281 positive regulation of release of sequestered calcium ion into cytosol
Homo sapiens, miEAA, miRWalk GO mature

microRNAs (28):
hsa-miR-16-5p, hsa-miR-98-5p, hsa-miR-365a-3p, hsa-let-7i-5p, hsa-miR-122-5p, hsa-miR-124-3p, hsa-miR-30a-5p, hsa-miR-148b-3p, hsa-miR-192-5p, hsa-let-7f-5p, hsa-miR-153-3p, hsa-miR-215-5p, hsa-miR-504-5p, hsa-let-7g-5p, hsa-miR-615-3p, hsa-miR-877-3p, hsa-miR-224-5p, hsa-miR-296-5p, hsa-let-7d-5p, hsa-miR-27b-3p, hsa-miR-1-3p, hsa-miR-203a-3p, hsa-let-7a-5p, hsa-miR-335-5p, hsa-miR-7-5p,
hsa-let-7b-5p, hsa-miR-9-5p, hsa-miR-200c-3p
